Organism: Rattus norvegicus
Source: Gene Ontology annotations
Aspect: biological process
Evidence codes: IBA biological aspect of ancestor; ISO sequence orthology; ISS sequence or structural similarity

Genes annotated directly (3):
- Cacna1c (calcium voltage-gated channel subunit alpha1 C): involved in, ISS; ISO
- Scn2b (sodium voltage-gated channel beta subunit 2): acts upstream of or within positive effect, ISO | involved in, IBA
- Scn4b (sodium voltage-gated channel beta subunit 4): involved in, IBA

Genes annotated directly: acts upstream of or within, ISO (9):
Slc4a3, Scn10a, Gja1, Mir208a, Sptbn4, Rbfox2, Zmpste24, Gja5, Scn3b

Genes annotated directly: involved in, ISO (4):
- Abcc9 (ATP binding cassette subfamily C member 9)
- Kcnq1 (potassium voltage-gated channel subfamily Q member 1)
- Scn1b (sodium voltage-gated channel beta subunit 1)
- Tmem65 (transmembrane protein 65)

Further genes annotated to more specific terms (42):
- Cav1 (caveolin 1)
- Cxadr (CXADR cell adhesion molecule)
- Cacna1g (calcium voltage-gated channel subunit alpha1 G)
- Bin1 (bridging integrator 1)
- Kcne4 (potassium voltage-gated channel subfamily E regulatory subunit 4)
- Cacna1d (calcium voltage-gated channel subunit alpha1 D)
- Hcn4 (hyperpolarization activated cyclic nucleotide-gated potassium channel 4)
- Kcnj5 (potassium inwardly-rectifying channel, subfamily J, member 5)
- Isl1 (ISL LIM homeobox 1)
- Nup155 (nucleoporin 155)
- Jup (junction plakoglobin)
- Tnni3k (TNNI3 interacting kinase)
- Kcnd3 (potassium voltage-gated channel subfamily D member 3)
- Slc9a1 (solute carrier family 9 member A1)
- Cacnb2 (calcium voltage-gated channel auxiliary subunit beta 2)
- Slc8a1 (solute carrier family 8 member A1)
- Trpm4 (transient receptor potential cation channel, subfamily M, member 4)
- Tbx5 (T-box transcription factor 5)
- Ank2 (ankyrin 2)
- Kcne5 (potassium voltage-gated channel subfamily E regulatory subunit 5)
- Cacna2d1 (calcium voltage-gated channel auxiliary subunit alpha2delta 1)
- Src (SRC proto-oncogene, non-receptor tyrosine kinase)
- Ryr2 (ryanodine receptor 2)
- Kcna5 (potassium voltage-gated channel subfamily A member 5)
- Gjc1 (gap junction protein, gamma 1)
- Ace (angiotensin I converting enzyme)
- Akap9 (A-kinase anchoring protein 9)
- Dsp (desmoplakin)
- Kcne2 (potassium voltage-gated channel subfamily E regulatory subunit 2)
- Ctnna3 (catenin alpha 3)
- Gjd3 (gap junction protein, delta 3)
- Pln (phospholamban)
- Kcne3 (potassium voltage-gated channel subfamily E regulatory subunit 3)
- Kcnn2 (potassium calcium-activated channel subfamily N member 2)
- Kcnj2 (potassium inwardly-rectifying channel, subfamily J, member 2)
- Dsc2 (desmocollin 2)
- Kcne1 (potassium voltage-gated channel subfamily E regulatory subunit 1)
- Dsg2 (desmoglein 2)
- Scn5a (sodium voltage-gated channel alpha subunit 5)
- Kcnh2 (potassium voltage-gated channel subfamily H member 2)
- Pkp2 (plakophilin 2)
- Kcnh6 (potassium voltage-gated channel subfamily H member 6)

GO term: cardiac conduction
Transfer of an organized electrical impulse across the heart to coordinate the contraction of cardiac muscles. The process begins with generation of an action potential (in the sinoatrial node (SA) in humans) and ends with a change in the rate, frequency, or extent of the contraction of the heart muscles.
Identifier: GO:0061337
Parent terms: is a regulation of heart contraction
Child terms with annotated genes: cell communication involved in cardiac conduction (34); regulation of heart rate by cardiac conduction (39); regulation of the force of heart contraction by cardiac conduction (2)
